Nmnat3
Mus musculus, miEAA, miRTarBase mature

microRNAs (3):
- mmu-miR-466q
- mmu-miR-743b-3p
- mmu-miR-743a-3p
